Organism: Drosophila melanogaster
Source: Alliance of Genome Resources curated wild-type expression

Genes expressed here (1):
- fru (fruitless): (adult stage, in situ reporter) PMID:38295797

Structure: adult fruitless vPR9 neuron
Fruitless neuron with its cell body located on the midline, immediately posterior to the prothoracic neuromere (Yu et al., 2010). It projects dorsally and arborizes in the wing neuropil (Yu et al., 2010; Lillvis et al., 2024). There are approximately 7 of these cells per organism and they are GABAergic (Lillvis et al., 2024). In males, they play a role in courtship song, with different subtypes being involved in pulse and sine song generation (Lillvis et al., 2024).
Identifier: FBbt:00111145
Synonyms: fru-vPR9
Parent terms: is a prothoracic neuron; is a fruitless expressing neuron; is a unpaired neuron; is a adult GABAergic neuron; is a adult VNC neuron
